Organism: Homo sapiens
Source: miEAA, miRPathDB GO Biological process mature

microRNAs (29):
hsa-miR-101-3p, hsa-miR-96-5p, hsa-miR-145-5p, hsa-miR-144-5p, hsa-miR-203a-3p, hsa-miR-27a-3p, hsa-miR-200b-5p, hsa-miR-223-3p, hsa-miR-515-3p, hsa-miR-200b-3p, hsa-miR-200c-3p, hsa-miR-423-5p, hsa-let-7a-3p, hsa-miR-141-3p, hsa-miR-153-3p, hsa-miR-140-5p, hsa-miR-128-3p, hsa-miR-29b-3p, hsa-miR-34a-5p, hsa-miR-200a-5p, hsa-miR-448, hsa-miR-138-5p, hsa-miR-148a-3p, hsa-miR-199a-5p, hsa-miR-4720-3p,
hsa-miR-429, hsa-miR-200a-3p, hsa-miR-451a, hsa-miR-203a-5p

microRNA set: regulation of epithelial cell differentiation
